Organism: Rattus norvegicus
Source: Gene Ontology annotations
Aspect: biological process
Evidence codes: IBA biological aspect of ancestor; IEA electronic annotation; IMP mutant phenotype; ISO sequence orthology; ISS sequence or structural similarity

Genes annotated directly (9):
- B3galt6 (Beta-1,3-galactosyltransferase 6): acts upstream of or within, ISO | involved in, IBA; IEA; ISO
- Hexa (hexosaminidase subunit alpha): involved in, ISO
- Hs3st2 (heparan sulfate-glucosamine 3-sulfotransferase 2): involved in, ISS; ISO
- Pdgfrb (platelet derived growth factor receptor beta): involved in, IMP PMID:11903042
- Pxylp1 (2-phosphoxylose phosphatase 1): involved in, ISS; IEA; ISO
- Ugdh (UDP-glucose 6-dehydrogenase): involved in, IBA; ISO
- Uxs1 (UDP-glucuronate decarboxylase 1): involved in, ISS; ISO
- Xylt1 (xylosyltransferase 1): involved in, ISO
- Xylt2 (xylosyltransferase 2): acts upstream of or within, ISO | involved in, ISO

Genes annotated directly: involved in, IEA; ISO (9):
- B3gat1 (beta-1,3-glucuronyltransferase 1)
- B3gat3 (beta-1,3-glucuronyltransferase 3)
- B4galt7 (beta-1,4-galactosyltransferase 7)
- Ext1 (exostosin glycosyltransferase 1)
- Ext2 (exostosin glycosyltransferase 2)
- Hs3st1 (heparan sulfate-glucosamine 3-sulfotransferase 1)
- Hs3st3a1 (heparan sulfate-glucosamine 3-sulfotransferase 3A1)
- Hs3st3b1 (heparan sulfate-glucosamine 3-sulfotransferase 3B1)
- Tgds (TDP-glucose 4,6-dehydratase)

Further genes annotated to more specific terms (6):
Abcc5, Ccnd3, Has1, Has2, Has3, Il1b

GO term: glycosaminoglycan biosynthetic process
The chemical reactions and pathways resulting in the formation of glycosaminoglycans, any one of a group of linear polysaccharides composed of repeating disaccharide units.
Identifier: GO:0006024
Synonyms: glycosaminoglycan anabolism; glycosaminoglycan biosynthesis; glycosaminoglycan formation; glycosaminoglycan synthesis
Parent terms: is a aminoglycan biosynthetic process; is a glycosaminoglycan metabolic process
Child terms with annotated genes: hyaluronan biosynthetic process (6)
